# ocellar nerve

Organism: Drosophila melanogaster
Source: Alliance of Genome Resources curated wild-type expression

Tract containing the axons from an ocellar ganglion projecting to the superior posterior slope (Ito et al., 2014). There is one for each of the three ocellar ganglia (Ito et al., 2014).

Genes expressed here (4):
- Cbp53E (Calbindin 53E): (adult stage, RNA in situ) PMID:8478695
- Galphai (G protein alpha subunit i): (adult stage, immunohistochemistry) PMID:2108229
- Galphao (G protein alpha subunit o): (adult stage, immunohistochemistry) PMID:2108229
- Nrg (Neuroglian): (prepupal stage P1, immunohistochemistry) PMID:15607949; (prepupal stage P3, immunohistochemistry) PMID:15607949; 2 more

Identifier: FBbt:00003699
Synonyms: OCN
Parent terms: is a tract; part of adult head
